# chemokine binding

Organism: Mus musculus
Source: miEAA, miRPathDB GO Molecular function mature

microRNAs (1):
mmu-miR-122-5p
